Organism: Homo sapiens
Source: Enrichr library lncHUB lncRNA Co-Expression
Set type: genes whose expression correlates most with the named gene across public RNA-seq samples
Resource: https://amp.pharm.mssm.edu/lnchub/

Genes (100):
- CHGB (chromogranin B)
- TTL (tubulin tyrosine ligase)
- HAS2 (hyaluronan synthase 2)
- SLC18A2 (solute carrier family 18 member A2)
- TH (tyrosine hydroxylase)
- PHOX2A (paired like homeobox 2A)
- GCH1 (GTP cyclohydrolase 1)
- DUSP26 (dual specificity phosphatase 26)
- SCG2 (secretogranin II)
- CFAP61 (cilia and flagella associated protein 61)
- RGS4 (regulator of G protein signaling 4)
- KCNG4 (potassium voltage-gated channel modifier subfamily G member 4)
- DGKK (diacylglycerol kinase kappa)
- MAB21L1 (mab-21 like 1)
- DBH (dopamine beta-hydroxylase)
- PTPRN (protein tyrosine phosphatase receptor type N)
- CCDC184 (coiled-coil domain containing 184)
- LGALS1 (galectin 1)
- STX1A (syntaxin 1A)
- TBX20 (T-box transcription factor 20)
- SLC6A2 (solute carrier family 6 member 2)
- TCEAL6 (transcription elongation factor A like 6)
- BEGAIN (brain enriched guanylate kinase associated)
- PENK (proenkephalin)
- SLC18A1 (solute carrier family 18 member A1)
- PDZD8 (PDZ domain containing 8)
- L1CAM (L1 cell adhesion molecule)
- CELF3 (CUGBP Elav-like family member 3)
- KCNH5 (potassium voltage-gated channel subfamily H member 5)
- PROKR1 (prokineticin receptor 1)
- HAND2 (heart and neural crest derivatives expressed 2)
- DRD2 (dopamine receptor D2)
- CFAP20 (cilia and flagella associated protein 20)
- FAM163A (family with sequence similarity 163 member A)
- PRLHR (prolactin releasing hormone receptor)
- CHRFAM7A (CHRNA7 (exons 5-10) and FAM7A (exons A-E) fusion)
- SYT2 (synaptotagmin 2)
- SCG5 (secretogranin V)
- TAFA3 (TAFA chemokine like family member 3)
- INSM1 (INSM transcriptional repressor 1)
- CHRNB4 (cholinergic receptor nicotinic beta 4 subunit)
- INSRR (insulin receptor related receptor)
- DYNC1I1 (dynein cytoplasmic 1 intermediate chain 1)
- NSMCE3 (NSE3 component of SMC5/6 complex)
- ARL14EPL (ARF like GTPase 14 effector protein like)
- SPOCK3 (SPARC (osteonectin), cwcv and kazal like domains proteoglycan 3)
- HNRNPUL2-BSCL2 (HNRNPUL2-BSCL2 readthrough (NMD candidate))
- FOSL1 (FOS like 1, AP-1 transcription factor subunit)
- ST18 (ST18 C2H2C-type zinc finger transcription factor)
- SLC35G2 (solute carrier family 35 member G2)
- COX4I2 (cytochrome c oxidase subunit 4I2)
- MARCHF11 (membrane associated ring-CH-type finger 11)
- AMPD2 (adenosine monophosphate deaminase 2)
- SEMA7A (semaphorin 7A (JohnMiltonHagen blood group))
- APCDD1L (APC down-regulated 1 like)
- CHGA (chromogranin A)
- DDC (dopa decarboxylase)
- SYT5 (synaptotagmin 5)
- CDH18 (cadherin 18)
- RIMBP2 (RIMS binding protein 2)
- ZDBF2 (zinc finger DBF-type containing 2)
- SERPINE1 (serpin family E member 1)
- CHRNA3 (cholinergic receptor nicotinic alpha 3 subunit)
- NEUROD4 (neuronal differentiation 4)
- PLCD4 (phospholipase C delta 4)
- TLX2 (T cell leukemia homeobox 2)
- TAGLN3 (transgelin 3)
- FAIM2 (Fas apoptotic inhibitory molecule 2)
- NT5DC2 (5'-nucleotidase domain containing 2)
- SLC35D3 (solute carrier family 35 member D3)
- SYP (synaptophysin)
- PLCXD3 (phosphatidylinositol specific phospholipase C X domain containing 3)
- SPRED3 (sprouty related EVH1 domain containing 3)
- MARCHF4 (membrane associated ring-CH-type finger 4)
- CDK5R2 (cyclin dependent kinase 5 regulatory subunit 2)
- RALYL (RALY RNA binding protein like)
- PHOX2B (paired like homeobox 2B)
- DLK1 (delta like non-canonical Notch ligand 1)
- BSCL2 (BSCL2 lipid droplet biogenesis associated, seipin)
- RTL1 (retrotransposon Gag like 1)
- SEZ6L2 (seizure related 6 homolog like 2)
- DNAJB8 (DnaJ heat shock protein family (Hsp40) member B8)
- CACNA2D1 (calcium voltage-gated channel auxiliary subunit alpha2delta 1)
- TCEAL7 (transcription elongation factor A like 7)
- KCNC4 (potassium voltage-gated channel subfamily C member 4)
- UNC5B (unc-5 netrin receptor B)
- SHC1 (SHC adaptor protein 1)
- MYH15 (myosin heavy chain 15)
- HS3ST3A1 (heparan sulfate-glucosamine 3-sulfotransferase 3A1)
- NT5C1A (5'-nucleotidase, cytosolic IA)
- CHRNA7 (cholinergic receptor nicotinic alpha 7 subunit)
- FAM162B (family with sequence similarity 162 member B)
- GPR176 (G protein-coupled receptor 176)
- FAM163B (family with sequence similarity 163 member B)
- CYB561 (cytochrome b561)
- SYT4 (synaptotagmin 4)
- EML5 (EMAP like 5)
- SSC5D (scavenger receptor cysteine rich family member with 5 domains)
- VWA5B2 (von Willebrand factor A domain containing 5B2)
- HTATSF1 (HIV-1 Tat specific factor 1)

Set: APCDD1L-DT
